# nonhomologous end joining complex (GO:0070419)

Organism: Homo sapiens
Source: miEAA, GO Annotations indirect mature

microRNAs (118):
- hsa-miR-100-5p
- hsa-miR-101-5p
- hsa-miR-1233-5p
- hsa-miR-124-3p
- hsa-miR-1273h-5p
- hsa-miR-1277-5p
- hsa-miR-128-3p
- hsa-miR-1296-5p
- hsa-miR-132-3p
- hsa-miR-1324
- hsa-miR-149-3p
- hsa-miR-155-5p
- hsa-miR-16-5p
- hsa-miR-181b-5p
- hsa-miR-190a-3p
- hsa-miR-1915-3p
- hsa-miR-193b-3p
- hsa-miR-196a-3p
- hsa-miR-2115-3p
- hsa-miR-218-2-3p
- hsa-miR-218-5p
- hsa-miR-221-3p
- hsa-miR-2682-5p
- hsa-miR-26b-5p
- hsa-miR-2909
- hsa-miR-29b-1-5p
- hsa-miR-30b-3p
- hsa-miR-31-5p
- hsa-miR-3120-3p
- hsa-miR-3158-3p
- hsa-miR-324-3p
- hsa-miR-326
- hsa-miR-331-3p
- hsa-miR-345-5p
- hsa-miR-34b-5p
- hsa-miR-361-5p
- hsa-miR-3689a-3p
- hsa-miR-3689b-3p
- hsa-miR-3689c
- hsa-miR-3924
- hsa-miR-3927-5p
- hsa-miR-410-3p
- hsa-miR-423-3p
- hsa-miR-4269
- hsa-miR-4446-3p
- hsa-miR-4495
- hsa-miR-449c-5p
- hsa-miR-4514
- hsa-miR-4528
- hsa-miR-4692
- hsa-miR-4721
- hsa-miR-4726-3p
- hsa-miR-4728-5p
- hsa-miR-4742-5p
- hsa-miR-4796-3p
- hsa-miR-484
- hsa-miR-5011-5p
- hsa-miR-505-3p
- hsa-miR-506-5p
- hsa-miR-5088-5p
- hsa-miR-520g-3p
- hsa-miR-520h
- hsa-miR-526b-5p
- hsa-miR-545-3p
- hsa-miR-545-5p
- hsa-miR-548a-5p
- hsa-miR-548ab
- hsa-miR-548ad-5p
- hsa-miR-548ae-5p
- hsa-miR-548ak
- hsa-miR-548am-5p
- hsa-miR-548ap-5p
- hsa-miR-548aq-5p
- hsa-miR-548ar-5p
- hsa-miR-548as-5p
- hsa-miR-548au-5p
- hsa-miR-548av-5p
- hsa-miR-548ay-5p
- hsa-miR-548b-5p
- hsa-miR-548bb-5p
- hsa-miR-548c-5p
- hsa-miR-548d-5p
- hsa-miR-548h-5p
- hsa-miR-548i
- hsa-miR-548j-5p
- hsa-miR-548k
- hsa-miR-548l
- hsa-miR-548n
- hsa-miR-548o-5p
- hsa-miR-548w
- hsa-miR-548y
- hsa-miR-559
- hsa-miR-584-5p
- hsa-miR-615-3p
- hsa-miR-623
- hsa-miR-651-3p
- hsa-miR-671-5p
- hsa-miR-6715b-5p
- hsa-miR-6764-5p
- hsa-miR-6778-5p
- hsa-miR-6779-5p
- hsa-miR-6780a-5p
- hsa-miR-6785-5p
- hsa-miR-6799-5p
- hsa-miR-6840-3p
- hsa-miR-6883-5p
- hsa-miR-6884-3p
- hsa-miR-7-5p
- hsa-miR-7106-5p
- hsa-miR-7153-3p
- hsa-miR-758-5p
- hsa-miR-766-3p
- hsa-miR-7977
- hsa-miR-8054
- hsa-miR-877-3p
- hsa-miR-892c-5p
- hsa-miR-92a-2-5p
- hsa-miR-941
